Organism: Danio rerio
Source: Alliance of Genome Resources disease annotations
Evidence codes: IEA electronic annotation

Associated genes (1):
- znf513a (zinc finger protein 513a): implicated via orthology, IEA based on ZNF513 (Hsa)

Disease: retinitis pigmentosa 58
A retinitis pigmentosa that has material basis in mutation in the ZNF513 gene on chromosome 2p23.
Identifier: DOID:0110362
Synonyms: RP58; ZNF513-RELATED CONDITION
Parent terms: is a retinitis pigmentosa
